PMC7532415-5823676.f1.docx-1-OCT4 POU5F1
Homo sapiens, Enrichr library Rummagene transcription factors

Study: PMC7532415
Set type: gene sets mined from supplementary tables of open-access papers
Resource: https://rummagene.com/

Genes (22):
- ACTC1 (actin alpha cardiac muscle 1)
- BAX (BCL2 associated X, apoptosis regulator)
- BCL2 (BCL2 apoptosis regulator)
- CCND1 (cyclin D1)
- CDX2 (caudal type homeobox 2)
- CTNNB1 (catenin beta 1)
- GAPDH (glyceraldehyde-3-phosphate dehydrogenase)
- GATA4 (GATA binding protein 4)
- GATA6 (GATA binding protein 6)
- HAND1 (heart and neural crest derivatives expressed 1)
- KLF4 (KLF transcription factor 4)
- KRT17 (keratin 17)
- LEFTY2 (left-right determination factor 2)
- MDM2 (MDM2 proto-oncogene)
- NANOG (Nanog homeobox)
- NANOGP1 (Nanog homeobox pseudogene 1)
- NANOGP8 (Nanog homeobox retrogene P8)
- POU5F1 (POU class 5 homeobox 1)
- POU5F1B (POU class 5 homeobox 1B)
- RUNX1 (RUNX family transcription factor 1)
- SOX17 (SRY-box transcription factor 17)
- TERF1 (telomeric repeat binding factor 1)
